# NPAS1 (neuronal PAS domain protein 1)

Organism: Homo sapiens
Source: ChEA3 tissue library, brain
Content: genes co-expressed with the factor in samples of this tissue

Co-expressed genes (300):
CABP1, PSD, EXTL1, NRGN, SNCB, DGKZ, CHRM1, KCNH3, ADGRB1, SEPTIN5, ABHD8, ARHGEF4, PRKAR1B, NBL1, CALY, TMEM59L, KCNAB2, ADGRB2, FKBP8, ITPKA, AGAP3, RUNDC3A, MGAT5B, KCNJ4, FBXL16,
KCNF1, CRACDL, CACNG3, EPHB6, VIPR1, ARHGDIG, MAP3K10, NGEF, DLGAP3, PCSK1N, CA11, NOXA1, PDE2A, CARMIL2, ICAM5, PNMA8B, PALM, JPH3, SYT5, BEGAIN, SYN1, ANKRD24, STX1A, SLC17A7, SYNPO,
UNC5A, THY1, TNFSF12, SLC22A17, HPCA, TOLLIP, TESPA1, LY6H, PRKCG, FAM163B, CLIP3, MAPRE3, DPP7, MAP1LC3A, LMTK3, RNF208, NSMF, DMTN, CEND1, RAB3A, SLC25A23, KIFC2, CDK5R2, DDN, DIRAS1,
SYT7, ITPK1, PIP5K1C, TGFBR3L, RASL10A, ADAP1, RAPGEFL1, GIT1, PNCK, MAPK8IP1, NPTXR, HCN2, SNPH, CPLX1, PRRT1, SULT4A1, TTC9B, NRSN2, ASPNAT, GAS2L1, VWA5B2, RPH3A, SPRYD3, TMEM151A, PANX2,
CACNB1, RASD2, CCK, SNX32, NAPA, PNPLA6, GOLGA8CP, PDZD4, BRSK1, NEURL1, NGB, TAMALIN, CEP170B, KNDC1, GRK2, ROGDI, PPFIA3, RHBDL1, FAIM2, NPM2, SHISA7, CPNE5, IGSF8, MGLL, CAMK2B,
TNK2, JPH4, YPEL3, PPP1R12C, BRINP2, EEF1A2, ELFN2, SLC6A7, SV2A, DNM1, CTXN1, VAMP2, LYNX1, ZER1, CX3CL1, ASPHD1, MMP17, WBP2, CAMTA2, LRTM2, RAP1GAP, TLE5, ADGRL1, PACSIN1, SHISA4,
NCDN, KCNIP3, KLC2, BSG, NHERF2, TMEM130, CACNA1I, ABR, SNTA1, APLP1, SIRPA, NPDC1, ZNF358, VSTM2L, OLFM1, MAPK3, MLF2, ST6GALNAC6, SCAMP5, SYP, PITPNM2, LMO4, PPP1R9B, ACO2, RBP4,
BTBD2, GRIN1, AP2M1, PTPN5, CAMK2N1, FBXO41, LGI4, GNAO1, ITM2C, CAMKK1, KLHDC3, SCAF1, CA7, PDXP, CACNG8, CBX6, INF2, SELENOW, DLG4, B3GAT1, NCS1, CELF5, PTGDS, SMIM45, GPR162,
PTPRN, IQSEC1, CTSF, GRINA, IQSEC2, ADORA1, C1QL2, FMNL1, SLC6A17, CNNM1, LRRC4B, OGFR, KCNS1, KRT17P1, CLSTN1, HAPLN4, PITPNM3, GALNT9, ANKRD34A, STX1B, CAMK2A, PPP6R1, SLC8A2, TUBA4A, MAPK8IP3,
GDI1, RP5-1187M17.10, RAB40C, CASKIN1, ARF3, PIANP, MPPED1, AIFM3, CCDC3, SYNGR3, FXYD1, TOM1L2, EVI5L, NR1H2, CALM3, PLEKHM2, BNIP3P38, KCNIP2, HRH3, SGSM2, AC255361.1, CHST1, COX7A1, AJM1, ABLIM2,
BAIAP2, CELF4, EGFL7, SLC25A22, PRKCZ, PFKP, ATP13A2, BIN1, CNTNAP1, SEMA6B, PLD3, KIF1A, CLEC2L, MAPK8IP2, PHYHIP, SH3GLB2, MAFK, ATP6V0E2, SPTBN4, HDAC5, RBFOX3, MINK1, PPP2R2C, CLPTM1, KIF5A,
KCNJ9, TMEM240, IQSEC3, LY6E, FBXO44, STMN3, GUK1, ARHGEF25, GNG7, TESK1, YJEFN3, GLS2, REEP2, SH2D5, CAMK1D, HR, RTP5, RAB15, CYS1, RASAL1, MAST3, STAC2, RP11-295K3.1, SHFL, RHBDD2
